MGE_259, allen brain
Homo sapiens, Human Reference Atlas ASCT+B tables

Located in: gray matter of forebrain
Organ: allen brain
References: Siletti, Kimberly et al. 2022. "Transcriptomic diversity of cell types across the adult human brain." bioRxiv. https://doi.org/10.1101/2022.10.12.511898; https://doi.org/10.1101/2022.10.12.511898

Gene markers (3):
ANOS1 RGS5_ENSG00000143248 ABTB3
